Organism: Homo sapiens
Source: Harmonizome dataset HMDB Metabolites of Enzymes
Set type: metabolite
Association: protein-metabolite associations by manual literature curation
Measurement: association by literature curation

Genes (22):
- ADRA1A (adrenoceptor alpha 1A)
- ADRA1B (adrenoceptor alpha 1B)
- ADRA1D (adrenoceptor alpha 1D)
- ADRA2A (adrenoceptor alpha 2A)
- ADRA2B (adrenoceptor alpha 2B)
- ADRA2C (adrenoceptor alpha 2C)
- CHRM1 (cholinergic receptor muscarinic 1)
- CHRM2 (cholinergic receptor muscarinic 2)
- CHRM3 (cholinergic receptor muscarinic 3)
- CHRM4 (cholinergic receptor muscarinic 4)
- CHRM5 (cholinergic receptor muscarinic 5)
- CYP1A2 (cytochrome P450 family 1 subfamily A member 2)
- CYP2D6 (cytochrome P450 family 2 subfamily D member 6 (gene/pseudogene))
- CYP2E1 (cytochrome P450 family 2 subfamily E member 1)
- DRD1 (dopamine receptor D1)
- DRD2 (dopamine receptor D2)
- DRD3 (dopamine receptor D3)
- DRD4 (dopamine receptor D4)
- DRD5 (dopamine receptor D5)
- HRH1 (histamine receptor H1)
- HTR2A (5-hydroxytryptamine receptor 2A)
- HTR2C (5-hydroxytryptamine receptor 2C)

Gene list: Methotrimeprazine
Link: http://www.hmdb.ca/metabolites/HMDB15474
